# transmembrane receptor protein tyrosine kinase signaling pathway (GO:0007169)

Organism: Homo sapiens
Source: miEAA, GO Annotations indirect mature

microRNAs (1057):
hsa-miR-4421, hsa-miR-513b-5p, hsa-miR-204-5p, hsa-miR-552-3p, hsa-miR-4720-3p, hsa-miR-3689b-3p, hsa-miR-4505, hsa-miR-5197-5p, hsa-miR-146b-5p, hsa-miR-4538, hsa-miR-6877-3p, hsa-miR-766-5p, hsa-miR-3619-3p, hsa-miR-6803-5p, hsa-miR-6759-3p, hsa-miR-7702, hsa-miR-629-3p, hsa-miR-6818-3p, hsa-miR-623, hsa-miR-6817-5p, hsa-miR-6758-5p, hsa-miR-192-3p, hsa-miR-7156-5p, hsa-miR-548ay-5p, hsa-miR-642b-3p,
hsa-miR-484, hsa-miR-129-5p, hsa-miR-1247-3p, hsa-miR-2117, hsa-miR-4719, hsa-miR-4738-3p, hsa-miR-526b-3p, hsa-miR-129-1-3p, hsa-miR-4435, hsa-miR-1304-3p, hsa-miR-6715b-5p, hsa-miR-6787-3p, hsa-miR-326, hsa-miR-6861-3p, hsa-miR-4311, hsa-miR-3652, hsa-miR-181a-5p, hsa-miR-6732-3p, hsa-miR-6832-3p, hsa-miR-2276-5p, hsa-miR-6749-3p, hsa-miR-507, hsa-miR-6798-5p, hsa-miR-4438, hsa-miR-198,
hsa-miR-93-5p, hsa-miR-16-5p, hsa-miR-483-5p, hsa-miR-3125, hsa-miR-98-5p, hsa-miR-4682, hsa-miR-4659a-3p, hsa-miR-518d-3p, hsa-miR-376a-3p, hsa-miR-375-3p, hsa-miR-1321, hsa-miR-548t-3p, hsa-miR-1225-5p, hsa-miR-942-5p, hsa-miR-3689d, hsa-miR-4804-3p, hsa-miR-151a-3p, hsa-miR-6855-3p, hsa-miR-548n, hsa-miR-588, hsa-miR-4650-5p, hsa-miR-4677-5p, hsa-miR-7111-3p, hsa-miR-6500-3p, hsa-miR-199a-3p,
hsa-miR-3178, hsa-miR-6857-3p, hsa-miR-891a-3p, hsa-miR-6826-3p, hsa-miR-302b-5p, hsa-miR-4326, hsa-miR-6794-5p, hsa-miR-362-3p, hsa-miR-7977, hsa-miR-548as-5p, hsa-miR-19b-3p, hsa-miR-8485, hsa-miR-16-2-3p, hsa-miR-6727-3p, hsa-miR-6883-3p, hsa-miR-6883-5p, hsa-miR-4635, hsa-miR-182-5p, hsa-miR-331-3p, hsa-miR-6885-3p, hsa-miR-7108-3p, hsa-miR-4284, hsa-miR-676-5p, hsa-miR-670-3p, hsa-miR-3679-3p,
hsa-miR-6796-5p, hsa-miR-619-5p, hsa-miR-6769b-3p, hsa-miR-146a-5p, hsa-miR-4436a, hsa-miR-558, hsa-miR-7151-3p, hsa-miR-3127-5p, hsa-miR-664a-3p, hsa-let-7g-5p, hsa-miR-3116, hsa-miR-3614-5p, hsa-miR-664a-5p, hsa-miR-3197, hsa-miR-550b-3p, hsa-miR-2467-3p, hsa-miR-197-3p, hsa-miR-3122, hsa-miR-3666, hsa-miR-3151-5p, hsa-miR-2053, hsa-miR-4508, hsa-miR-4709-3p, hsa-miR-4463, hsa-miR-3912-5p,
hsa-miR-139-3p, hsa-miR-26a-5p, hsa-miR-2392, hsa-miR-4637, hsa-miR-9500, hsa-miR-4797-3p, hsa-miR-548o-5p, hsa-miR-4522, hsa-miR-6859-5p, hsa-miR-4779, hsa-miR-191-3p, hsa-miR-3907, hsa-miR-4452, hsa-miR-6778-3p, hsa-miR-6736-5p, hsa-miR-141-5p, hsa-miR-624-3p, hsa-miR-150-5p, hsa-miR-4696, hsa-miR-18b-5p, hsa-miR-497-5p, hsa-miR-6892-3p, hsa-miR-542-5p, hsa-miR-4464, hsa-miR-6771-5p,
hsa-miR-6878-5p, hsa-miR-5701, hsa-miR-5787, hsa-miR-6867-5p, hsa-miR-4688, hsa-miR-4691-5p, hsa-miR-4253, hsa-miR-638, hsa-miR-548h-5p, hsa-miR-6890-3p, hsa-miR-4735-3p, hsa-miR-4263, hsa-miR-5690, hsa-miR-603, hsa-miR-31-5p, hsa-miR-4732-3p, hsa-miR-548ae-5p, hsa-miR-10b-3p, hsa-miR-1281, hsa-miR-4302, hsa-miR-520e-3p, hsa-miR-1910-3p, hsa-miR-20a-5p, hsa-miR-7-5p, hsa-miR-548e-3p,
hsa-miR-597-5p, hsa-miR-570-3p, hsa-miR-6881-3p, hsa-miR-6796-3p, hsa-miR-3978, hsa-miR-4694-5p, hsa-miR-5580-5p, hsa-miR-548ad-5p, hsa-miR-6512-3p, hsa-miR-1276, hsa-miR-548d-3p, hsa-miR-4530, hsa-miR-329-5p, hsa-miR-6515-3p, hsa-miR-205-5p, hsa-miR-345-5p, hsa-miR-6809-5p, hsa-miR-520f-5p, hsa-miR-4269, hsa-miR-218-5p, hsa-miR-3140-3p, hsa-miR-4724-3p, hsa-miR-296-3p, hsa-miR-641, hsa-miR-3688-5p,
hsa-miR-148b-3p, hsa-let-7i-5p, hsa-miR-4638-5p, hsa-miR-4315, hsa-miR-4458, hsa-miR-1255a, hsa-miR-875-5p, hsa-miR-8064, hsa-miR-6870-5p, hsa-miR-5590-3p, hsa-miR-653-5p, hsa-miR-6754-5p, hsa-miR-365a-3p, hsa-miR-208a-5p, hsa-miR-4477a, hsa-miR-4473, hsa-miR-4766-3p, hsa-miR-6795-5p, hsa-miR-6780a-3p, hsa-miR-3187-3p, hsa-miR-6780a-5p, hsa-miR-6791-3p, hsa-miR-4701-3p, hsa-miR-4264, hsa-miR-6818-5p,
hsa-miR-4799-5p, hsa-miR-6760-5p, hsa-miR-4422, hsa-miR-3074-5p, hsa-miR-6805-5p, hsa-miR-1-3p, hsa-miR-6756-3p, hsa-miR-4516, hsa-miR-224-3p, hsa-miR-4457, hsa-miR-143-3p, hsa-miR-19a-3p, hsa-miR-6851-5p, hsa-miR-4513, hsa-miR-519b-3p, hsa-miR-4469, hsa-miR-664b-3p, hsa-miR-6762-5p, hsa-miR-125a-3p, hsa-miR-4271, hsa-miR-133b, hsa-miR-6133, hsa-miR-140-3p, hsa-miR-3155b, hsa-miR-548ac,
hsa-miR-148a-3p, hsa-miR-539-5p, hsa-miR-645, hsa-miR-548bb-5p, hsa-miR-99b-3p, hsa-miR-4424, hsa-miR-6124, hsa-miR-6765-5p, hsa-miR-4645-5p, hsa-miR-4692, hsa-miR-4663, hsa-miR-6782-3p, hsa-miR-449a, hsa-miR-4685-3p, hsa-miR-519a-3p, hsa-miR-149-3p, hsa-miR-4278, hsa-miR-3161, hsa-miR-17-5p, hsa-miR-4755-3p, hsa-miR-631, hsa-miR-4653-5p, hsa-miR-2355-3p, hsa-miR-4712-3p, hsa-miR-1273h-5p,
hsa-miR-4766-5p, hsa-miR-146a-3p, hsa-miR-6854-3p, hsa-miR-887-5p, hsa-miR-6892-5p, hsa-miR-1283, hsa-miR-4694-3p, hsa-miR-126-3p, hsa-miR-203b-3p, hsa-miR-6879-5p, hsa-miR-4645-3p, hsa-miR-450b-5p, hsa-miR-4643, hsa-miR-186-3p, hsa-miR-548aq-3p, hsa-miR-3646, hsa-miR-6731-5p, hsa-miR-206, hsa-miR-23b-5p, hsa-miR-4731-3p, hsa-miR-34a-3p, hsa-miR-128-3p, hsa-miR-522-3p, hsa-let-7e-5p, hsa-miR-6788-5p,
hsa-miR-490-5p, hsa-miR-652-5p, hsa-miR-548j-5p, hsa-miR-1257, hsa-miR-877-5p, hsa-miR-548v, hsa-miR-1197, hsa-miR-4796-3p, hsa-miR-4472, hsa-miR-580-5p, hsa-miR-548c-5p, hsa-miR-548x-3p, hsa-miR-6507-5p, hsa-miR-5704, hsa-miR-4528, hsa-miR-5000-3p, hsa-miR-224-5p, hsa-miR-4742-5p, hsa-miR-32-3p, hsa-miR-6811-3p, hsa-miR-2113, hsa-miR-4478, hsa-miR-548h-3p, hsa-miR-544a, hsa-miR-4784,
hsa-miR-6880-5p, hsa-miR-532-5p, hsa-miR-34a-5p, hsa-miR-93-3p, hsa-miR-548e-5p, hsa-miR-221-3p, hsa-miR-541-3p, hsa-miR-4671-3p, hsa-miR-4725-3p, hsa-miR-211-3p, hsa-miR-3183, hsa-miR-4728-5p, hsa-miR-1185-5p, hsa-miR-6799-5p, hsa-miR-6722-3p, hsa-miR-492, hsa-miR-6127, hsa-miR-3674, hsa-miR-8077, hsa-miR-1227-5p, hsa-miR-3175, hsa-miR-424-5p, hsa-miR-3149, hsa-let-7b-5p, hsa-miR-1255b-5p,
hsa-miR-34c-5p, hsa-miR-33a-3p, hsa-miR-4529-3p, hsa-miR-6513-5p, hsa-miR-323b-3p, hsa-miR-4455, hsa-miR-30c-1-3p, hsa-miR-543, hsa-miR-4786-3p, hsa-miR-5006-3p, hsa-miR-873-5p, hsa-miR-4755-5p, hsa-miR-485-5p, hsa-miR-6810-3p, hsa-miR-6784-5p, hsa-miR-6867-3p, hsa-miR-548ab, hsa-miR-6885-5p, hsa-miR-3136-5p, hsa-miR-7847-3p, hsa-miR-4736, hsa-miR-7976, hsa-miR-3688-3p, hsa-miR-301a-3p, hsa-miR-101-3p,
hsa-miR-3974, hsa-miR-4776-5p, hsa-miR-4476, hsa-miR-301a-5p, hsa-miR-8085, hsa-miR-1248, hsa-miR-193a-3p, hsa-miR-548ah-3p, hsa-miR-4646-3p, hsa-miR-144-5p, hsa-miR-630, hsa-miR-505-3p, hsa-miR-711, hsa-miR-7844-5p, hsa-miR-2110, hsa-miR-3182, hsa-miR-518e-3p, hsa-miR-3922-3p, hsa-miR-4453, hsa-miR-518c-3p, hsa-miR-659-5p, hsa-miR-330-3p, hsa-miR-3938, hsa-miR-4535, hsa-miR-4740-3p,
hsa-miR-548w, hsa-miR-633, hsa-miR-574-3p, hsa-miR-6732-5p, hsa-miR-296-5p, hsa-let-7g-3p, hsa-miR-340-5p, hsa-miR-4768-3p, hsa-miR-1292-3p, hsa-miR-5582-3p, hsa-miR-6876-5p, hsa-miR-1208, hsa-miR-7110-3p, hsa-miR-7154-3p, hsa-miR-6768-5p, hsa-let-7f-5p, hsa-miR-6835-3p, hsa-miR-103b, hsa-miR-4485-5p, hsa-miR-4652-3p, hsa-miR-1236-3p, hsa-miR-7854-3p, hsa-miR-548ar-3p, hsa-miR-4739, hsa-miR-214-3p,
hsa-miR-4662a-5p, hsa-miR-584-5p, hsa-miR-7106-5p, hsa-miR-6873-5p, hsa-miR-1303, hsa-miR-559, hsa-miR-6779-5p, hsa-miR-298, hsa-miR-451a, hsa-miR-1-5p, hsa-miR-3145-5p, hsa-miR-6090, hsa-miR-4747-3p, hsa-miR-4794, hsa-miR-3144-3p, hsa-miR-3619-5p, hsa-miR-323b-5p, hsa-miR-5692a, hsa-miR-4448, hsa-miR-593-3p, hsa-miR-3650, hsa-miR-485-3p, hsa-miR-503-3p, hsa-miR-15a-5p, hsa-miR-331-5p,
hsa-miR-766-3p, hsa-miR-9-5p, hsa-miR-27a-5p, hsa-miR-4714-3p, hsa-miR-372-3p, hsa-miR-433-3p, hsa-miR-6742-5p, hsa-miR-8066, hsa-miR-499b-5p, hsa-miR-30c-5p, hsa-miR-133a-5p, hsa-miR-17-3p, hsa-miR-1238-3p, hsa-miR-939-3p, hsa-miR-3127-3p, hsa-miR-6847-3p, hsa-miR-548c-3p, hsa-miR-301b-3p, hsa-miR-3924, hsa-miR-377-3p, hsa-miR-18a-5p, hsa-miR-7109-3p, hsa-miR-4773, hsa-miR-4747-5p, hsa-miR-1183,
hsa-miR-141-3p, hsa-miR-4715-3p, hsa-miR-4764-5p, hsa-miR-6842-5p, hsa-miR-4683, hsa-miR-573, hsa-miR-100-5p, hsa-miR-199a-5p, hsa-miR-548ah-5p, hsa-miR-6752-5p, hsa-miR-574-5p, hsa-miR-6877-5p, hsa-miR-222-3p, hsa-miR-193a-5p, hsa-miR-6848-5p, hsa-miR-4685-5p, hsa-miR-569, hsa-miR-6829-5p, hsa-miR-302a-5p, hsa-miR-128-1-5p, hsa-miR-187-5p, hsa-miR-504-3p, hsa-miR-30b-3p, hsa-miR-4753-3p, hsa-miR-4270,
hsa-miR-3928-3p, hsa-miR-33a-5p, hsa-miR-6807-5p, hsa-miR-25-5p, hsa-miR-520a-3p, hsa-miR-124-3p, hsa-miR-1271-5p, hsa-miR-5587-5p, hsa-miR-6830-5p, hsa-miR-6516-5p, hsa-miR-24-3p, hsa-miR-6129, hsa-miR-193b-3p, hsa-miR-7515, hsa-miR-3663-3p, hsa-miR-6735-5p, hsa-miR-1827, hsa-miR-3159, hsa-miR-342-5p, hsa-miR-106b-5p, hsa-miR-642a-3p, hsa-miR-4475, hsa-miR-4632-5p, hsa-miR-365b-5p, hsa-miR-383-3p,
hsa-miR-4701-5p, hsa-miR-6873-3p, hsa-miR-3916, hsa-miR-215-5p, hsa-miR-3675-5p, hsa-miR-7850-5p, hsa-miR-548d-5p, hsa-miR-634, hsa-miR-4733-5p, hsa-miR-4748, hsa-miR-6806-5p, hsa-miR-6817-3p, hsa-miR-4687-3p, hsa-miR-3199, hsa-miR-583, hsa-miR-7975, hsa-miR-6744-5p, hsa-miR-5089-5p, hsa-miR-548aq-5p, hsa-miR-6814-5p, hsa-miR-541-5p, hsa-miR-1207-5p, hsa-miR-6894-5p, hsa-miR-4684-5p, hsa-miR-29b-3p,
hsa-miR-3689a-3p, hsa-miR-384, hsa-miR-29a-3p, hsa-miR-769-3p, hsa-miR-95-5p, hsa-miR-2355-5p, hsa-miR-6846-5p, hsa-miR-7843-5p, hsa-miR-4427, hsa-miR-4441, hsa-miR-19b-1-5p, hsa-miR-6761-5p, hsa-miR-548b-5p, hsa-miR-4793-3p, hsa-miR-4744, hsa-miR-3913-5p, hsa-miR-5703, hsa-miR-130b-3p, hsa-miR-548bb-3p, hsa-miR-4474-5p, hsa-miR-3154, hsa-miR-3921, hsa-miR-7110-5p, hsa-miR-940, hsa-miR-3150b-3p,
hsa-miR-133a-3p, hsa-miR-15b-5p, hsa-miR-4678, hsa-miR-7150, hsa-miR-339-5p, hsa-miR-5010-5p, hsa-miR-4716-5p, hsa-miR-6852-5p, hsa-miR-607, hsa-miR-3679-5p, hsa-miR-1288-5p, hsa-miR-548am-3p, hsa-miR-942-3p, hsa-miR-6872-3p, hsa-miR-105-5p, hsa-miR-3689c, hsa-miR-10a-5p, hsa-miR-4500, hsa-miR-4510, hsa-miR-6829-3p, hsa-miR-6888-5p, hsa-miR-6852-3p, hsa-miR-99a-5p, hsa-miR-4519, hsa-miR-4763-5p,
hsa-miR-6871-5p, hsa-miR-7-2-3p, hsa-miR-3675-3p, hsa-miR-7843-3p, hsa-miR-5190, hsa-miR-6845-5p, hsa-miR-450a-1-3p, hsa-miR-618, hsa-miR-6835-5p, hsa-miR-6893-5p, hsa-miR-4499, hsa-miR-3605-5p, hsa-miR-921, hsa-miR-542-3p, hsa-miR-592, hsa-miR-4790-5p, hsa-miR-6783-3p, hsa-miR-3119, hsa-miR-582-5p, hsa-miR-34b-5p, hsa-miR-7703, hsa-miR-4526, hsa-miR-30b-5p, hsa-miR-199b-5p, hsa-miR-3654,
hsa-miR-152-3p, hsa-miR-4517, hsa-miR-4524b-3p, hsa-miR-4713-3p, hsa-miR-106a-5p, hsa-miR-6793-3p, hsa-miR-1243, hsa-miR-1909-3p, hsa-miR-6511a-5p, hsa-miR-581, hsa-miR-888-3p, hsa-miR-1296-5p, hsa-let-7a-5p, hsa-miR-365b-3p, hsa-miR-4781-5p, hsa-miR-27b-3p, hsa-miR-3153, hsa-miR-329-3p, hsa-miR-9-3p, hsa-miR-365a-5p, hsa-miR-4659b-3p, hsa-miR-409-3p, hsa-miR-4306, hsa-miR-371a-3p, hsa-miR-4520-3p,
hsa-miR-4287, hsa-miR-2116-5p, hsa-miR-599, hsa-let-7d-5p, hsa-miR-4282, hsa-miR-4732-5p, hsa-miR-192-5p, hsa-miR-548ap-5p, hsa-miR-455-3p, hsa-miR-300, hsa-miR-103a-2-5p, hsa-miR-4430, hsa-miR-5584-5p, hsa-miR-943, hsa-miR-125a-5p, hsa-miR-186-5p, hsa-miR-4525, hsa-miR-4520-2-3p, hsa-miR-520b-3p, hsa-miR-4447, hsa-miR-3663-5p, hsa-miR-3163, hsa-miR-6780b-5p, hsa-miR-140-5p, hsa-miR-6131,
hsa-miR-4693-3p, hsa-miR-6894-3p, hsa-miR-628-5p, hsa-miR-625-5p, hsa-miR-16-1-3p, hsa-miR-587, hsa-miR-376b-3p, hsa-miR-3678-3p, hsa-miR-4687-5p, hsa-miR-125b-2-3p, hsa-miR-410-3p, hsa-miR-3941, hsa-miR-661, hsa-miR-196b-5p, hsa-miR-130b-5p, hsa-miR-122-5p, hsa-miR-642a-5p, hsa-miR-613, hsa-miR-3176, hsa-miR-5584-3p, hsa-miR-5682, hsa-miR-520g-3p, hsa-miR-7853-5p, hsa-miR-200a-3p, hsa-miR-6847-5p,
hsa-miR-761, hsa-miR-5586-3p, hsa-miR-1226-3p, hsa-miR-455-5p, hsa-miR-6785-5p, hsa-miR-7152-5p, hsa-miR-4328, hsa-miR-665, hsa-miR-6895-3p, hsa-miR-155-5p, hsa-miR-548z, hsa-miR-4504, hsa-miR-135a-5p, hsa-miR-4252, hsa-miR-6776-5p, hsa-miR-548f-3p, hsa-miR-125b-5p, hsa-miR-4772-3p, hsa-miR-5192, hsa-miR-561-5p, hsa-miR-1228-3p, hsa-miR-4727-5p, hsa-miR-519e-3p, hsa-miR-6742-3p, hsa-miR-520d-3p,
hsa-miR-4695-5p, hsa-miR-6838-5p, hsa-miR-1207-3p, hsa-miR-548ar-5p, hsa-miR-377-5p, hsa-miR-33b-3p, hsa-miR-503-5p, hsa-miR-508-5p, hsa-miR-3152-3p, hsa-miR-7-1-3p, hsa-miR-3667-3p, hsa-miR-4639-3p, hsa-miR-548ak, hsa-miR-139-5p, hsa-miR-578, hsa-miR-6739-5p, hsa-miR-548j-3p, hsa-miR-6757-5p, hsa-miR-1285-5p, hsa-miR-6871-3p, hsa-miR-4713-5p, hsa-miR-6840-3p, hsa-miR-624-5p, hsa-miR-548ap-3p, hsa-miR-4470,
hsa-miR-4330, hsa-miR-4486, hsa-miR-128-2-5p, hsa-miR-7111-5p, hsa-miR-5196-5p, hsa-miR-4439, hsa-miR-3190-5p, hsa-miR-3912-3p, hsa-miR-137-3p, hsa-miR-6743-5p, hsa-miR-23b-3p, hsa-miR-466, hsa-miR-4433a-3p, hsa-miR-548am-5p, hsa-miR-4434, hsa-miR-142-3p, hsa-miR-520h, hsa-miR-3926, hsa-miR-3929, hsa-miR-6506-5p, hsa-miR-3609, hsa-miR-328-5p, hsa-miR-5187-3p, hsa-miR-6809-3p, hsa-miR-4723-3p,
hsa-miR-4698, hsa-miR-29a-5p, hsa-miR-622, hsa-miR-96-5p, hsa-miR-4778-3p, hsa-miR-219a-5p, hsa-miR-6734-3p, hsa-miR-449c-5p, hsa-miR-25-3p, hsa-miR-34c-3p, hsa-miR-6882-3p, hsa-miR-6510-5p, hsa-miR-7158-3p, hsa-miR-3147, hsa-miR-877-3p, hsa-miR-4633-3p, hsa-miR-3202, hsa-miR-506-5p, hsa-miR-4514, hsa-miR-211-5p, hsa-miR-4644, hsa-miR-449b-5p, hsa-miR-1233-5p, hsa-miR-520f-3p, hsa-miR-373-3p,
hsa-miR-518f-3p, hsa-miR-4801, hsa-miR-4487, hsa-miR-22-5p, hsa-miR-5193, hsa-miR-548s, hsa-miR-22-3p, hsa-miR-2276-3p, hsa-miR-548i, hsa-miR-4436b-3p, hsa-miR-5699-3p, hsa-miR-4257, hsa-miR-23a-5p, hsa-miR-6741-3p, hsa-miR-7705, hsa-miR-5187-5p, hsa-miR-142-5p, hsa-miR-548y, hsa-miR-6874-5p, hsa-miR-1306-3p, hsa-miR-2861, hsa-miR-8076, hsa-miR-8063, hsa-miR-765, hsa-miR-548a-5p,
hsa-miR-802, hsa-miR-34b-3p, hsa-miR-208b-5p, hsa-miR-488-3p, hsa-miR-4769-3p, hsa-miR-3135b, hsa-miR-210-3p, hsa-miR-203a-3p, hsa-miR-562, hsa-miR-4289, hsa-miR-4273, hsa-miR-3612, hsa-miR-145-5p, hsa-miR-200c-3p, hsa-miR-4537, hsa-miR-454-3p, hsa-miR-6844, hsa-miR-6862-5p, hsa-miR-5693, hsa-miR-4756-5p, hsa-miR-5698, hsa-miR-302d-3p, hsa-miR-564, hsa-miR-935, hsa-miR-7112-5p,
hsa-miR-6887-5p, hsa-miR-132-3p, hsa-miR-6819-3p, hsa-miR-302a-3p, hsa-miR-5191, hsa-miR-6771-3p, hsa-miR-636, hsa-miR-548g-3p, hsa-miR-302b-3p, hsa-miR-302d-5p, hsa-miR-8075, hsa-miR-6825-5p, hsa-miR-3680-3p, hsa-miR-342-3p, hsa-miR-548as-3p, hsa-miR-149-5p, hsa-miR-6792-3p, hsa-miR-4728-3p, hsa-miR-6721-5p, hsa-miR-892c-5p, hsa-miR-4723-5p, hsa-miR-6747-3p, hsa-miR-6130, hsa-miR-548at-3p, hsa-miR-6770-5p,
hsa-miR-181b-5p, hsa-miR-6501-3p, hsa-miR-8052, hsa-miR-6089, hsa-miR-6730-3p, hsa-miR-1295a, hsa-miR-1976, hsa-miR-3682-5p, hsa-miR-6086, hsa-miR-1306-5p, hsa-miR-6504-3p, hsa-miR-3124-3p, hsa-miR-4776-3p, hsa-miR-548ae-3p, hsa-miR-3976, hsa-miR-6849-3p, hsa-miR-1262, hsa-miR-450b-3p, hsa-miR-3160-3p, hsa-miR-134-5p, hsa-miR-30a-5p, hsa-miR-6875-3p, hsa-miR-4704-3p, hsa-miR-302c-5p, hsa-miR-130a-3p,
hsa-miR-6760-3p, hsa-miR-431-5p, hsa-miR-320a-3p, hsa-miR-200b-3p, hsa-miR-4789-3p, hsa-miR-3133, hsa-miR-5702, hsa-miR-1237-3p, hsa-miR-4722-5p, hsa-miR-4506, hsa-miR-3617-5p, hsa-miR-3665, hsa-miR-4790-3p, hsa-miR-615-3p, hsa-miR-1343-3p, hsa-miR-6884-5p, hsa-miR-136-5p, hsa-miR-548aa, hsa-miR-519c-3p, hsa-miR-571, hsa-miR-3660, hsa-miR-518b, hsa-miR-6891-3p, hsa-miR-20b-5p, hsa-miR-509-3p,
hsa-miR-3155a, hsa-miR-486-3p, hsa-let-7a-2-3p, hsa-miR-6856-5p, hsa-miR-4279, hsa-miR-6779-3p, hsa-miR-6746-5p, hsa-miR-6730-5p, hsa-miR-936, hsa-miR-29c-3p, hsa-miR-190a-3p, hsa-miR-6499-3p, hsa-miR-483-3p, hsa-miR-885-5p, hsa-miR-548az-3p, hsa-miR-3148, hsa-miR-5580-3p, hsa-miR-6134, hsa-miR-4673, hsa-miR-500a-3p, hsa-miR-4529-5p, hsa-miR-4680-3p, hsa-miR-744-5p, hsa-miR-6837-5p, hsa-miR-185-3p,
hsa-miR-195-3p, hsa-miR-302c-3p, hsa-miR-519d-3p, hsa-miR-548au-5p, hsa-miR-6733-5p, hsa-miR-520c-3p, hsa-miR-185-5p, hsa-miR-432-3p, hsa-miR-7845-5p, hsa-miR-454-5p, hsa-miR-4661-5p, hsa-miR-10b-5p, hsa-miR-4425, hsa-miR-6832-5p, hsa-miR-5189-3p, hsa-miR-4297, hsa-miR-6828-5p, hsa-miR-6801-3p, hsa-miR-498-5p, hsa-miR-129-2-3p, hsa-miR-7113-3p, hsa-miR-6515-5p, hsa-miR-30c-2-3p, hsa-miR-526b-5p, hsa-miR-658,
hsa-miR-143-5p, hsa-miR-6739-3p, hsa-miR-4772-5p, hsa-miR-518a-3p, hsa-miR-6736-3p, hsa-miR-650, hsa-miR-548a-3p, hsa-miR-6072, hsa-miR-144-3p, hsa-miR-184, hsa-miR-335-5p, hsa-miR-4295, hsa-miR-1251-5p, hsa-miR-6751-5p, hsa-miR-425-5p, hsa-miR-219a-2-3p, hsa-miR-301b-5p, hsa-miR-4722-3p, hsa-miR-552-5p, hsa-miR-371b-3p, hsa-miR-6794-3p, hsa-miR-548ay-3p, hsa-miR-26b-5p, hsa-miR-605-3p, hsa-miR-1249-5p,
hsa-miR-5581-5p, hsa-miR-145-3p, hsa-miR-6808-5p, hsa-miR-21-5p, hsa-miR-491-5p, hsa-miR-4731-5p, hsa-miR-6797-5p, hsa-miR-4763-3p, hsa-miR-3618, hsa-miR-3143, hsa-miR-3909, hsa-miR-1286, hsa-miR-3065-3p, hsa-miR-6500-5p, hsa-miR-617, hsa-miR-155-3p, hsa-miR-3622b-5p, hsa-miR-548aj-3p, hsa-miR-557, hsa-miR-6778-5p, hsa-miR-1307-3p, hsa-miR-4509, hsa-miR-4277, hsa-miR-3120-3p, hsa-miR-92a-3p,
hsa-miR-27a-3p, hsa-miR-421, hsa-miR-6864-5p, hsa-miR-4786-5p, hsa-miR-6502-3p, hsa-miR-3179, hsa-miR-4716-3p, hsa-miR-5011-5p, hsa-miR-1468-5p, hsa-miR-515-3p, hsa-miR-545-5p, hsa-miR-1261, hsa-miR-4761-5p, hsa-miR-6720-5p, hsa-miR-4668-5p, hsa-miR-4494, hsa-miR-4649-3p, hsa-miR-7109-5p, hsa-miR-302e, hsa-miR-195-5p, hsa-miR-6868-3p, hsa-miR-3671, hsa-miR-4781-3p, hsa-miR-7160-5p, hsa-miR-579-3p,
hsa-miR-767-5p, hsa-miR-5571-3p, hsa-miR-4699-5p, hsa-miR-4446-5p, hsa-let-7c-5p, hsa-miR-1182, hsa-miR-1277-5p
